Gene list: pronephric glomerulus morphogenesis (GO:0035775)
Species: Danio rerio
Database: FishEnrichr library GO Biological Process 2018
Set type: genes annotated to a Gene Ontology biological process

Genes (14):
lmx1ba abrab podxl pax2a noto tdgf1 ponzr1 apol1 vcana lmx1bb tbxta mdm2 tbx16 osr1
